Organism: Mus musculus
Source: CellMarker 2.0
Tissue: Breast
Condition: Breast Cancer

Marker genes (1):
- Cd69 (CD69 antigen): experiment (PMID 30556901)

Cell type: Cytotoxic T cell, Breast, Breast Cancer
Cell Ontology: CL:0000910
Papers: Correlation of cell‐surface CD8 levels with function, phenotype and transcriptome of naive CD8 T cells. Immunology 2019 (PMID 30556901)
